PSAP-related sphingolipidosis
Homo sapiens, GenCC gene-disease validity submissions

Identifier: MONDO:0100517

Genes (1):
- PSAP (prosaposin): definitive (autosomal recessive, Natera)
